TFR2 (Homo sapiens): relations recorded in MSigDB transcription factor motif sets

TFR2 has its expression controlled by CUX1; EBF2; FOXJ1; FOXO4; GATA1; GATA6; LMO2; PAX4; PBX1.